Organism: Homo sapiens
Source: miEAA, GO Annotations indirect mature

microRNAs (141):
hsa-miR-10a-5p, hsa-miR-10b-5p, hsa-miR-1207-3p, hsa-miR-122-5p, hsa-miR-1227-5p, hsa-miR-124-3p, hsa-miR-1247-3p, hsa-miR-1285-3p, hsa-miR-1304-3p, hsa-miR-1307-3p, hsa-miR-130b-5p, hsa-miR-132-3p, hsa-miR-143-5p, hsa-miR-145-3p, hsa-miR-146b-3p, hsa-miR-150-5p, hsa-miR-181a-5p, hsa-miR-181b-5p, hsa-miR-181c-5p, hsa-miR-181d-5p, hsa-miR-182-5p, hsa-miR-185-3p, hsa-miR-186-3p, hsa-miR-1915-5p, hsa-miR-196a-3p,
hsa-miR-1976, hsa-miR-21-5p, hsa-miR-3135b, hsa-miR-3157-3p, hsa-miR-3160-5p, hsa-miR-3173-5p, hsa-miR-3187-5p, hsa-miR-3194-5p, hsa-miR-339-5p, hsa-miR-340-5p, hsa-miR-3617-3p, hsa-miR-3649, hsa-miR-3652, hsa-miR-367-5p, hsa-miR-3691-3p, hsa-miR-374a-5p, hsa-miR-4252, hsa-miR-4260, hsa-miR-4279, hsa-miR-4283, hsa-miR-4284, hsa-miR-4287, hsa-miR-4421, hsa-miR-4423-5p, hsa-miR-4430,
hsa-miR-4438, hsa-miR-4449, hsa-miR-4454, hsa-miR-4470, hsa-miR-4489, hsa-miR-450a-2-3p, hsa-miR-4638-5p, hsa-miR-4639-3p, hsa-miR-4668-5p, hsa-miR-4684-5p, hsa-miR-4685-3p, hsa-miR-4722-3p, hsa-miR-4731-5p, hsa-miR-4753-3p, hsa-miR-4757-5p, hsa-miR-4768-5p, hsa-miR-4772-3p, hsa-miR-4793-3p, hsa-miR-498-5p, hsa-miR-504-3p, hsa-miR-508-5p, hsa-miR-5088-3p, hsa-miR-5089-5p, hsa-miR-512-3p, hsa-miR-5189-5p,
hsa-miR-520g-3p, hsa-miR-520h, hsa-miR-548aa, hsa-miR-548ap-3p, hsa-miR-548as-3p, hsa-miR-548at-3p, hsa-miR-548ay-3p, hsa-miR-548c-3p, hsa-miR-548t-3p, hsa-miR-5571-5p, hsa-miR-5572, hsa-miR-5589-5p, hsa-miR-5693, hsa-miR-5698, hsa-miR-5699-3p, hsa-miR-593-3p, hsa-miR-603, hsa-miR-6076, hsa-miR-6084, hsa-miR-612, hsa-miR-619-5p, hsa-miR-6499-3p, hsa-miR-6501-3p, hsa-miR-6501-5p, hsa-miR-6504-3p,
hsa-miR-6506-5p, hsa-miR-6512-3p, hsa-miR-661, hsa-miR-6720-5p, hsa-miR-6727-3p, hsa-miR-6732-3p, hsa-miR-6740-5p, hsa-miR-6741-3p, hsa-miR-6744-3p, hsa-miR-6747-3p, hsa-miR-6748-3p, hsa-miR-6749-3p, hsa-miR-6778-3p, hsa-miR-6787-3p, hsa-miR-6790-3p, hsa-miR-6797-3p, hsa-miR-6799-3p, hsa-miR-6807-5p, hsa-miR-6809-3p, hsa-miR-6814-5p, hsa-miR-6817-3p, hsa-miR-6818-3p, hsa-miR-6821-3p, hsa-miR-6833-3p, hsa-miR-6845-3p,
hsa-miR-6849-3p, hsa-miR-6860, hsa-miR-6873-3p, hsa-miR-6878-3p, hsa-miR-6890-3p, hsa-miR-6895-3p, hsa-miR-7110-3p, hsa-miR-7151-3p, hsa-miR-744-3p, hsa-miR-766-3p, hsa-miR-7703, hsa-miR-7976, hsa-miR-874-3p, hsa-miR-890, hsa-miR-891a-3p, hsa-miR-939-3p

microRNA set: glycerol-3-phosphate biosynthetic process (GO:0046167)
